Organism: Homo sapiens
Source: Harmonizome dataset PFOCR Pathway Figure Associations 2023
Set type: pathway

Genes (9):
AXIN2, CD44, HDAC1, JUN, PARP1, PIN1, SOX9, TCF4, WIF1

Set: PMC2329845__F2
IPA of the genes encompassed by the conserved 166 signatures and belonging to the Wnt signal transduction pathway (Pathway Figure Optical Character Recognition, )
Study: PMC2329845
Link: https://pfocr.wikipathways.org/figures/PMC2329845__F2.html
